folic acid-containing compound metabolic process
Dictyostelium discoideum, Gene Ontology annotations

The chemical reactions and pathways involving a folic acid-containing compound, i.e. any of a group of heterocyclic compounds based on the pteroic acid skeleton conjugated with one or more L-glutamic acid or L-glutamate units.

Identifier: GO:0006760
Synonyms: folate and derivative metabolic process; folate and derivative metabolism; folate-containing compound metabolic process; folate-containing compound metabolism; folic acid and derivative metabolic process; folic acid and derivative metabolism
Parent terms: is a modified amino acid metabolic process; is a pteridine-containing compound metabolic process
Child terms with annotated genes: folic acid-containing compound biosynthetic process (12); folic acid-containing compound catabolic process (1); dihydrofolate metabolic process (1); tetrahydrofolate metabolic process (11); folic acid metabolic process (4); tetrahydrofolylpolyglutamate metabolic process (3)
Aspect: biological process
Evidence codes: IEA electronic annotation; ISS sequence or structural similarity

Genes annotated directly (2):
- fol1 (dihydro-6-hydroxymethylpterin pyrophosphokinase): involved in, IEA
- DDB_G0286755 (dihydrofolate reductase): acts upstream of or within, ISS

Further genes annotated to more specific terms (14):
- DDB_G0279137 (methylenetetrahydrofolate reductase)
- DDB_G0280291 (methenyl tetrahydrofolate cyclohydrolase / NADP-dependent methylene H4F dehydrogenase)
- DDB_G0280767 (hypothetical protein)
- DDB_G0283121 (methenyl tetrahydrofolate cyclohydrolase / NADP-dependent methylene H4F dehydrogenase)
- folC (folylpolyglutamate synthase)
- fthS (formate-dihydrofolate ligase)
- gchA (GTP cyclohydrolase I)
- gghA (gamma-glutamyl hydrolase)
- gghB (gamma-glutamyl hydrolase)
- mtr (5-methyltetrahydrofolate:L-homocysteine S-methyltransferase)
- ptsA (6-pyruvoyltetrahydropterin synthase)
- shmt1 (serine hydroxymethyltransferase)
- shmt2 (serine hydroxymethyltransferase)
- thfA (methylenetetrahydrofolate dehydrogenase (NAD+))
